Organism: Homo sapiens
Source: Harmonizome dataset DisGeNET Gene-Phenotype Associations
Set type: phenotype
Association: gene-phenotype associations curated from genetic association studies
Measurement: genetic association by data aggregation from genome-wide association and other genetic association studies

Genes (18):
- CRP (C-reactive protein)
- LRRC56 (leucine rich repeat containing 56)
- CSF2 (colony stimulating factor 2)
- RSPH4A (radial spoke head component 4A)
- ODAD1 (outer dynein arm docking complex subunit 1)
- PLAU (plasminogen activator, urokinase)
- VEGFA (vascular endothelial growth factor A)
- IL17A (interleukin 17A)
- LAMC2 (laminin subunit gamma 2)
- ACHE (acetylcholinesterase (Yt blood group))
- CXCL8 (C-X-C motif chemokine ligand 8)
- IL22 (interleukin 22)
- IGF1 (insulin like growth factor 1)
- DNAH1 (dynein axonemal heavy chain 1)
- SDHD (succinate dehydrogenase complex subunit D)
- PLAT (plasminogen activator, tissue type)
- MAPT (microtubule associated protein tau)
- SCN9A (sodium voltage-gated channel alpha subunit 9)

Gene set: Rhinorrhea
Link: https://www.disgenet.org/browser/0/1/0/C1260880
